Gene set: t67-small-intestine_male_4w
Species: Rattus norvegicus (genes given as human orthologs)
Database: Harmonizome dataset MoTrPAC Rat Endurance Exercise Training
Description: rat tissue sample identified by [tissue]_[sex]_[age in weeks] (Molecular Transducers of Physical Activity Consortium)
Set type: tissue sample
Association: gene-tissue sample association by differential expression of gene across tissue samples
Measurement: gene expression by RNA-seq

High expression (3):
- DCUN1D2 (defective in cullin neddylation 1 domain containing 2)
- GSTO2 (glutathione S-transferase omega 2)
- GDF1 (growth differentiation factor 1)

Low expression (3):
PTP4A1, MAP3K7, FAM131A
